Organism: Homo sapiens
Source: ChEA3 tissue library, pancreas
Content: genes co-expressed with the factor in samples of this tissue

Co-expressed genes (300):
PTGES3P2, ZPBP, TASP1, RP11-467H10.1, ZNF582, RP11-848P1.7, FAM209A, RP4-800M22.1, USP30, RP11-724O16.1, SGCZ, AP000925.2, ELAC1, CGRRF1, ANGPTL5, GAPDHP42, RBM11, RFXAP, SNRPGP4, RP11-449I17.9, HNRNPA1P19, ZNF77, FUCA2, OR2U1P, RP11-378J18.6,
SLC9B1P4, CTC-281M20.3, RP4-562J12.1, MGAT4D, XXBAC-B476C20.10, AC009518.2, ARL2BPP10, RP11-9M16.3, RP3-354N19.3, AC009518.3, HMGB1P32, NUTF2P4, FRG2HP, POTEB2, RAB2A, SLC9B1P2, KANSL2, TMEM247, LRRC72, RP11-515C16.1, RP11-758G22.2, RP4-799G3.2, RP11-488L18.6, METTL21C, RPL12P28,
RPL23AP63, INSM2, RP11-126M14.1, MTND4P7, CRYGC, RP11-39E3.5, PPP3CC, MTND5P7, VAPA, RP11-344N17.9, C17orf58, RP11-670E13.3, NDUFAF4P1, FRG1KP, SPANXD, RP5-1052I5.2, RPL22P19, IL3, OR1K1, AC099535.4, NLRP13, CTBP2P2, RP11-236P24.1, YTHDF2P1, RP11-483E23.3,
ERICH6B, SCGB2A2, CDKN2AIP, RP11-63A23.2, ZNF101P1, AC116050.1, SPANXN5, RAB18, RP11-167N24.3, UBA52P5, RP4-631H13.4, AKIRIN1, RP11-4M23.4, AC006033.22, ACP1, SETP10, UBBP2, FDPSP3, USP2, RPL10P15, SUB1P2, ZNF699, H4C1, HMGB3P11, RP11-72K17.2,
OGFOD1P1, AC010150.1, IKZF5, ASB14, PARL, RSPH14, RP11-974F13.1, RP11-235P11.1, MTCO3P9, POU5F1P5, PRAMEF19, PPT1, OXCT2P1, RPL23AP46, FRG2DP, ZNF689, CTC-559E9.12, RP11-423E7.1, RP11-391J13.1, SPANXN1, ATP2B3, AC009963.3, OR51B2, MGAT4EP, TRAM1L1,
NT5CP1, TSG101, ZNF222, NDUFAF4P4, RP11-390G14.1, OXCT2, ATP5MKP1, GLYAT, PET117, TTC8, KRT18P24, DFFBP1, AC005730.2, SBDS, HUS1B, INTS12, SLC25A38, RP11-114F3.5, PNMA6B, PRKRA, ACTBP8, HSF2, NPM1P17, SLC25A17, TSPYL4,
SLU7, AQP4, RPL35AP33, COX11, UBA52P6, PPP6C, COQ10B, SEC22C, RP11-18B3.2, SLC36A4, AP000350.6, ANKRA2, KRT18P15, HTR2C, RP13-213K19.1, TMEM117, HNRNPA1P11, CHRM4, HNRNPA1P72, SARAF, NIPSNAP3B, IFIT5, RP11-366M4.15, AC016894.1, RP11-26J3.4,
GAPDHP60, RP11-548K12.1, CNOT8, SEPTIN14P8, C1DP2, GNPDA2, OR51C4P, INTS10, CTD-2372A4.1, ELOCP22, SLC46A3, RP13-638C3.6, RPS18P9, CTD-2165H16.3, PPIEL, RP1-149A16.16, LTAP1, LYG1, GRAMD2B, SUGT1P2, AC008850.3, JKAMP, AK3, SLC47A1P1, PLGLA,
CCR9, RP11-271C24.3, CISD2, TRIM60P14, ADAM5, MIS12, C2orf69, ARL2BP, CETN4P, WBP11, TSNAX, RFTN1P1, KCTD18, HNRNPH2, EAPP, C11orf87, ZUP1, MOAP1, RP11-55K22.2, SLC7A4, DNAJA1P2, ATAD1, RP11-154P18.2, VMA12, WDSUB1,
MKRN2, GVQW1, RP11-480I12.2, RP11-114G11.3, NT5CP2, YEATS4, OAZ2, SHLD3, IQCF1, SPATA2, PSMC1, RDH14, ZCCHC18, CDRT15P14, RAB22A, BEND3P1, PLD6, RPL7AP65, CTD-3105H18.18, HMGN1P10, LMBRD1, SCOC, CROCCP4, RP11-477G18.2, NDUFA5,
RPL21P10, TFB2M, RAB5A, PITHD1, CIRBP, RP11-486G15.1, LRRC43, DAZAP2, CRY1, SGCE, AGA, PEX2, ABHD12, DUSP11, WTAP, ING3, PCDHA7, HELQ, ANXA7, SLC25A12, RWDD4, HIGD1A, CTA-242H14.1, RNF13, TANK,
CTC-559E9.13, IRX2-DT, MOB4, INHCAP, ZNF230, TBC1D15, GPR42, RP11-252P18.1, TSR2, CNBP, ATP6AP2, GINM1, HNRNPR, PCGF6, IL17D, WDR37, LAMTOR3P2, LRTM1, SMARCE1, FYTTD1, SNX25P1, RNF138, ARMCX1, PRELID3B, ZDHHC4

Transcription factor: ZNF287 (zinc finger protein 287)
